negative regulation of synaptic transmission (GO:0050805)
Homo sapiens, miEAA, GO Annotations indirect mature

microRNAs (34):
hsa-miR-30b-3p hsa-miR-6799-5p hsa-miR-383-3p hsa-miR-6779-5p hsa-miR-6513-5p hsa-miR-214-5p hsa-miR-3689b-3p hsa-miR-3689a-3p hsa-miR-450a-1-3p hsa-miR-877-3p hsa-miR-6780a-5p hsa-miR-30c-1-3p hsa-miR-6811-3p hsa-miR-6745 hsa-miR-887-3p hsa-miR-6785-5p hsa-miR-6514-3p hsa-miR-6788-5p hsa-miR-1273h-5p hsa-miR-3122 hsa-miR-6883-5p hsa-miR-149-3p hsa-miR-3913-5p hsa-miR-4728-5p hsa-miR-106a-5p
hsa-miR-21-5p hsa-miR-887-5p hsa-miR-363-5p hsa-miR-3689c hsa-miR-204-5p hsa-miR-3165 hsa-miR-7106-5p hsa-miR-24-3p hsa-miR-30c-2-3p
